Relations of Homo sapiens NKAIN1 in MSigDB transcription factor motif sets, through Pathway Commons

NKAIN1 has its expression controlled by ELK1; ETS2; ETV4; KLF12; MYB.